Organism: Homo sapiens
Source: Harmonizome dataset Sanger Dependency Map Cancer Cell Line Proteomics
Set type: cell line
Association: gene-cell line associations by differential expression of genes across cell lines
Measurement: protein expression by mass spectrometry

Higher abundance (98):
- ACTN2 (actinin alpha 2)
- ADK (adenosine kinase)
- AFG2B (AAA ATPase AFG2B)
- AGFG1 (ArfGAP with FG repeats 1)
- ANXA7 (annexin A7)
- AR (androgen receptor)
- ARHGEF34P (Rho guanine nucleotide exchange factor 34, pseudogene)
- BAG2 (BAG cochaperone 2)
- BCL2L13 (BCL2 like 13)
- C19orf53 (chromosome 19 open reading frame 53)
- CALCOCO2 (calcium binding and coiled-coil domain 2)
- CDC20 (cell division cycle 20)
- CERS2 (ceramide synthase 2)
- CFL2 (cofilin 2)
- CHMP1B (charged multivesicular body protein 1B)
- COL10A1 (collagen type X alpha 1 chain)
- CRKL (CRK like proto-oncogene, adaptor protein)
- DCAF8 (DDB1 and CUL4 associated factor 8)
- DNAJB4 (DnaJ heat shock protein family (Hsp40) member B4)
- DOCK2 (dedicator of cytokinesis 2)
- EFHD2 (EF-hand domain family member D2)
- ERCC6L (ERCC excision repair 6 like DNA helicase)
- EVC2 (EvC ciliary complex subunit 2)
- FAM177A1 (family with sequence similarity 177 member A1)
- FLNB (filamin B)
- GLE1 (GLE1 RNA export mediator)
- GLS (glutaminase)
- GMEB1 (glucocorticoid modulatory element binding protein 1)
- GRPEL1 (GrpE like 1, mitochondrial)
- HECTD1 (HECT domain E3 ubiquitin protein ligase 1)
- HLTF (helicase like transcription factor)
- HPCAL1 (hippocalcin like 1)
- KHDRBS3 (KH RNA binding domain containing, signal transduction associated 3)
- KIF3B (kinesin family member 3B)
- LMO7 (LIM domain 7)
- LOC105373020 (uncharacterized LOC105373020)
- LPP (LIM domain containing preferred translocation partner in lipoma)
- LRRC20 (leucine rich repeat containing 20)
- LRRC7 (leucine rich repeat containing 7)
- MAD1L1 (mitotic arrest deficient 1 like 1)
- MAP4K5 (mitogen-activated protein kinase kinase kinase kinase 5)
- MED17 (mediator complex subunit 17)
- MFF (mitochondrial fission factor)
- MTND2P3 (MT-ND2 pseudogene 3)
- NEMF (nuclear export mediator factor)
- NR4A2 (nuclear receptor subfamily 4 group A member 2)
- NUDT16 (nudix hydrolase 16)
- NUDT2 (nudix hydrolase 2)
- NUMB (NUMB endocytic adaptor protein)
- NUP62 (nucleoporin 62)
- OR4K3 (olfactory receptor family 4 subfamily K member 3 (gene/pseudogene))
- OXLD1 (oxidoreductase like domain containing 1)
- PAIP1 (poly(A) binding protein interacting protein 1)
- PALS1 (protein associated with LIN7 1, MAGUK p55 family member)
- PDLIM2 (PDZ and LIM domain 2)
- PLEKHA4 (pleckstrin homology domain containing A4)
- PLEKHA6 (pleckstrin homology domain containing A6)
- PLEKHG3 (pleckstrin homology and RhoGEF domain containing G3)
- POP4 (POP4 ribonuclease P/MRP subunit)
- PPP4R1 (protein phosphatase 4 regulatory subunit 1)
- PROSER2 (proline and serine rich 2)
- PRPF3 (pre-mRNA processing factor 3)
- PRPF4 (pre-mRNA splicing tri-snRNP complex factor PRPF4)
- PRRC2B (proline rich coiled-coil 2B)
- PYGL (glycogen phosphorylase L)
- RBM42 (RNA binding motif protein 42)
- RBMS2 (RNA binding motif single stranded interacting protein 2)
- RNF185 (ring finger protein 185)
- RNF5 (ring finger protein 5)
- RPL36AL (ribosomal protein L36a like)
- RPRD1A (regulation of nuclear pre-mRNA domain containing 1A)
- S100A8 (S100 calcium binding protein A8)
- SCFD1 (sec1 family domain containing 1)
- SEMA4B (semaphorin 4B)
- SHC1 (SHC adaptor protein 1)
- SLC23A3 (solute carrier family 23 member 3)
- SMIM8 (small integral membrane protein 8)
- SNRPC (small nuclear ribonucleoprotein polypeptide C)
- SNX6 (sorting nexin 6)
- SRP54 (signal recognition particle 54)
- STRN3 (striatin 3)
- STX1A (syntaxin 1A)
- SYF2 (SYF2 pre-mRNA splicing factor)
- TBC1D9B (TBC1 domain family member 9B)
- TJP2 (tight junction protein 2)
- TMEM245 (transmembrane protein 245)
- TMX1 (thioredoxin related transmembrane protein 1)
- TNFRSF10B (TNF receptor superfamily member 10b)
- TPM3 (tropomyosin 3)
- TRIP10 (thyroid hormone receptor interactor 10)
- TRIT1 (tRNA isopentenyltransferase 1)
- TXNRD1 (thioredoxin reductase 1)
- UAP1 (UDP-N-acetylglucosamine pyrophosphorylase 1)
- UBXN2A (UBX domain protein 2A)
- UGDH (UDP-glucose 6-dehydrogenase)
- UPP1 (uridine phosphorylase 1)
- UROS (uroporphyrinogen III synthase)
- VCP (valosin containing protein)

Lower abundance (98):
HSF1, MRPL52, TCF20, FUNDC2, DSC2, NCOR1, MTCH1, TGFBI, IGFBPL1, CNTN5, NDUFB5, MGST2, ANTXR2, PPIB, RALYL, LSP1, DNAJC5, LAMTOR3, ARFIP1, RAB5C, GPX1, RHOD, MRPS21, ETFDH, PCYOX1L,
NRP1, CD109, MROH2B, RPP25, FAIM, MAP1S, RBFA, SORT1, EIF4EBP1, RALY, PPM1H, PSTPIP2, COXFA4, ATXN7L3B, GSTM3, VPS53, CBFA2T2, RSRC1, ATRX, MUC2, GPRC5B, PRTFDC1, CC2D1B, TUBB2A, SDK2,
POGZ, NAPA, ALG3, IFIT5, SPTY2D1, ANKZF1, HMGCR, SLC4A2, FHL3, GFPT2, CCDC106, PALM3, GDE1, KDF1, NDE1, MRPS30, TSC22D1, LAMTOR5, IRAK4, HS2ST1, TUBB4A, CLN6, ANKLE1, SESTD1, NAT14,
CTDP1, PEX14, SP3, STRN, UBE2G2, ELMO1, MLKL, MED8, SLC9A1, NDUFA6, POGLUT1, NT5DC2, TONSL, RAB39A, MUC13, LRBA, TTC9, CYFIP1, WASF1, CST6, CFAP20, HBS1L, MCEE

Set: DU-145
cell line derived from Prostate Carcinoma Metastasis (Cell Model Passports, SIDM00120)
Link: https://cellmodelpassports.sanger.ac.uk/passports/SIDM00120
